Organism: Homo sapiens
Source: miEAA, miRPathDB GO Biological process mature

microRNAs (81):
hsa-miR-29b-3p, hsa-miR-583, hsa-miR-27a-3p, hsa-miR-200b-3p, hsa-miR-199b-5p, hsa-miR-148a-3p, hsa-miR-663a, hsa-miR-223-3p, hsa-miR-26a-5p, hsa-miR-203a-3p, hsa-miR-206, hsa-miR-34a-3p, hsa-miR-27a-5p, hsa-miR-214-3p, hsa-miR-1-3p, hsa-miR-199a-3p, hsa-miR-185-5p, hsa-miR-125a-5p, hsa-miR-1255a, hsa-miR-184, hsa-miR-19a-3p, hsa-miR-182-5p, hsa-miR-200c-3p, hsa-miR-29c-3p, hsa-miR-101-3p,
hsa-miR-6132, hsa-miR-630, hsa-miR-143-3p, hsa-miR-451a, hsa-miR-124-3p, hsa-miR-135b-5p, hsa-miR-31-5p, hsa-miR-144-3p, hsa-miR-138-5p, hsa-miR-155-5p, hsa-miR-452-5p, hsa-miR-6740-5p, hsa-miR-200a-3p, hsa-miR-139-5p, hsa-miR-221-3p, hsa-miR-34c-5p, hsa-miR-135a-5p, hsa-miR-181a-5p, hsa-miR-6825-3p, hsa-miR-105-5p, hsa-miR-495-3p, hsa-miR-7-1-3p, hsa-miR-429, hsa-miR-1471, hsa-miR-205-5p,
hsa-miR-497-5p, hsa-miR-335-5p, hsa-miR-128-3p, hsa-miR-422a, hsa-miR-23a-3p, hsa-miR-22-3p, hsa-miR-140-5p, hsa-miR-199a-5p, hsa-miR-148b-3p, hsa-miR-195-5p, hsa-miR-574-3p, hsa-miR-21-5p, hsa-miR-34a-5p, hsa-miR-145-5p, hsa-miR-133b, hsa-miR-5003-5p, hsa-miR-126-3p, hsa-miR-125b-1-3p, hsa-miR-6836-5p, hsa-miR-33a-5p, hsa-miR-9-5p, hsa-miR-1255b-5p, hsa-miR-218-5p, hsa-miR-29a-3p, hsa-miR-146a-5p,
hsa-miR-625-3p, hsa-miR-518a-5p, hsa-miR-133a-3p, hsa-miR-204-5p, hsa-miR-153-3p, hsa-miR-448

microRNA set: cell motility
